microRNA set: protein oxidation (GO:0018158)
Species: Homo sapiens
Database: miEAA, GO Annotations indirect mature

microRNAs (25):
hsa-miR-1289, hsa-miR-3135b, hsa-miR-128-3p, hsa-miR-135a-5p, hsa-miR-924, hsa-miR-431-5p, hsa-miR-3198, hsa-miR-4740-3p, hsa-miR-181d-3p, hsa-miR-3179, hsa-miR-4309, hsa-miR-1305, hsa-miR-3202, hsa-miR-106b-5p, hsa-miR-148b-3p, hsa-miR-4747-5p, hsa-miR-4294, hsa-miR-3663-3p, hsa-miR-3158-5p, hsa-miR-6722-5p, hsa-miR-627-3p, hsa-miR-5196-5p, hsa-miR-558, hsa-miR-6869-5p, hsa-miR-135b-5p
